Organism: Homo sapiens
Source: Enrichr library BioPlex 2017
Set type: proteins that physically interact with the named protein or belong to its complex
Resource: http://bioplex.hms.harvard.edu/

Genes (11):
A4GNT ASGR2 ASTL CDHR5 ENTPD7 FBXO6 PDIA3 PDIA6 TCTN2 TXNDC5 WNT10B

Gene set: JMJD8
